Neuronal acetylcholine receptor beta-2 (CHRNB2)
Therapeutic Target Database, clinical trial target

Gene: CHRNB2
Synonyms: Nicotinic acetylcholine receptor beta2; Nicotinic acetylcholine receptor beta 2-subunit protein; CHRNB2; Beta-2 nAChR; Alpha-4/beta-2 nicotinic receptor
Class: Neurotransmitter receptor
Function: After binding acetylcholine, the AChR responds by an extensive change in conformation that affects all subunits and leads to opening of an ion-conducting channel across the plasma membrane permeable to sodiun ions.

Drugs by highest clinical status
Phase 3: CYTISINE (inhibitor)
Phase 2: TC-5214 (antagonist)
Phase 1: SUVN-911 (antagonist)
Discontinued in Phase 2: ABT-594 (agonist); ABT-418 (agonist); AZD-9684 (antagonist)
Terminated: HOMOEPIBATIDINE (inhibitor)
Investigative: NS9283 (modulator (allosteric modulator)); [3H]nicotine (agonist); TC-2559 (agonist); GCCSHPACAGNNQHIC* (inhibitor); N-methyl-2-(pyridin-3-yloxy)ethanamine (inhibitor); N-methyl-4-(pyridin-3-yl)but-3-yn-1-amine (inhibitor); N,N-dimethyl-4-(pyridin-3-yl)but-3-yn-1-amine (inhibitor); N-methyl-N-(pyridin-3-ylmethyl)ethanamine (inhibitor); N,N-dimethyl-2-(pyridin-3-yloxy)ethanamine (inhibitor); CMI-489 (inhibitor); N-ethyl-N-methyl-4-(pyridin-3-yl)but-3-yn-1-amine (inhibitor); 6'-methylepibatidine (inhibitor); N,N-dimethyl(pyridin-3-yl)methanamine (inhibitor); Predicentrine methiodide (inhibitor); 3-[2-(N,N,N-trimethylammonium)ethoxy]pyridine (inhibitor); LY2087101 (modulator (allosteric modulator)); NS1738 (blocker (channel blocker)); A-867744 (blocker (channel blocker)); GCCSNPVCHLEHSNLC* (inhibitor); [3H]cytisine (agonist); BOLDINE (inhibitor); [125I]epibatidine (agonist); (2S,3S)-2-Phenyl-3,5,5-trimethylmorpholin-2-ol (inhibitor); (2S,3S)-2-(m-Tolyl)-3,5,5-trimethylmorpholin-2-ol (inhibitor); 4-(4-butylpiperidin-1-yl)-1-o-tolylbutan-1-one (inhibitor)
